# decreased transcription from CRE promoter

Organism: Schizosaccharomyces pombe
Source: PomBase single-locus phenotype annotations

A cellular process phenotype observed in the vegetative growth phase of the life cycle in which transcription from a promoter that contains one or more CRE elements occurs to a lower extent than normal.

Genes whose perturbation gives this phenotype (1):
- sty1 (mitogen-activated protein kinase Sty1): sty1delta (deletion, reporter gene assay) PMID:26108447

Further genes annotated to more specific terms (1):
- atf1 (Atf-CREB family transcription factor Atf1)

Identifier: FYPO:0005496
Synonyms: decreased transcription from CRE promoter during vegetative growth; reduced transcription from CRE promoter
Parent terms: is a decreased transcription from RNA polymerase II promoter during vegetative growth
Child terms with annotated genes: abolished transcription from CRE promoter (1); decreased transcription from CRE promoter during cellular response to miconazole (1)
